Gene set: SUOX
Species: Homo sapiens
Database: Harmonizome dataset Pathway Commons Protein-Protein Interactions
Description: sulfite oxidase. Sulfite oxidase is a homodimeric protein localized to the intermembrane space of mitochondria. Each subunit contains a heme domain and a molybdopterin-binding domain. The enzyme catalyzes the oxidation of sulfite to sulfate, the final reaction in the oxidative degradation of the sulfur amino acids cysteine and methionine. Sulfite oxidase deficiency results in neurological abnormalities which are often fatal at an early age. Alternative splicing results in multiple transcript variants encoding identical proteins. [provided by RefSeq, Jul 2008] (NCBI Entrez Gene Database, 6821)
Link: http://www.ncbi.nlm.nih.gov/gene/6821
Set type: interacting protein
Association: protein-protein associations from low-throughput or high-throughput protein-protein interaction data
Measurement: association by data aggregation

Genes (4):
- HADHB (hydroxyacyl-CoA dehydrogenase trifunctional multienzyme complex subunit beta)
- HNF4A (hepatocyte nuclear factor 4 alpha)
- UBC (ubiquitin C)
- ZNF576 (zinc finger protein 576)
